# CHEMBL2307889

Organism: Homo sapiens
Source: Probes & Drugs

Targets (4):
- ADRA1A (adrenoceptor alpha 1A): biochemical pActivity 6.44
- NPY2R (neuropeptide Y receptor Y2): biochemical pActivity 8.48; cellular pActivity 8.59
- OPRK1 (opioid receptor kappa 1): biochemical pActivity 6.02
- OPRM1 (opioid receptor mu 1): biochemical pActivity 6.49
